# transition metal ion homeostasis (GO:0055076)

Organism: Caenorhabditis elegans
Source: WormEnrichr library Coexpression Predicted GO Biological Process 2018
Set type: genes predicted for the term from their co-expression with genes already linked to it

Genes (137):
- ceh-14 (LIM/homeobox protein ceh-14)
- lgmn-1 (legumain)
- cyp-33A1 (CYtochrome P450 family)
- cyp-34A10 (CYtochrome P450 family)
- clec-264 (C-type lectin domain-containing protein)
- acox-1.6 (Acyl-coenzyme A oxidase)
- F59F5.3 (Protein kinase domain-containing protein)
- clec-82 (C-type lectin domain-containing protein)
- nuc-1 (Deoxyribonuclease-2)
- asm-3 (Putative sphingomyelin phosphodiesterase asm-3;Sphingomyelin phosphodiesterase)
- Y51A2D.13 (PLD phosphodiesterase domain-containing protein)
- faah-1 (Fatty acid amide hydrolase 1)
- asm-2 (Sphingomyelin phosphodiesterase 2)
- cyp-33C3 (CYtochrome P450 family)
- henn-1 (Small RNA 2'-O-methyltransferase)
- Y105C5A.24 (Protein kinase domain-containing protein)
- psd-1 (Phosphatidylserine decarboxylase beta chain)
- slc-28.1 (Concentrative nucleoside transporter C-terminal domain-containing protein;Sodium/nucleoside cotransporter)
- mboa-7 (Membrane-bound acylglycerophosphatidylinositol O-acyltransferase mboa-7)
- D2030.2 (ATP-dependent Clp protease ATP-binding subunit clpX-like, mitochondrial)
- Y47G6A.5 (Tyrosine-protein kinase)
- srp-6 (Serpin domain-containing protein)
- cup-16 (uncharacterized protein)
- ace-2 (Carboxylic ester hydrolase)
- sgk-1 (Serine/threonine-protein kinase sgk-1)
- scrm-1 (Phospholipid scramblase)
- cyp-37B1 (Cytochrome P450)
- Y60A9.3 (C3H1-type domain-containing protein)
- F41E7.2 (Cation/H+ exchanger transmembrane domain-containing protein)
- F25E2.3 (Acyl-CoA thioesterase II)
- twk-34 (Potassium channel domain-containing protein)
- srh-297 (Serpentine Receptor, class H)
- F54F7.10 (Elongin-C)
- Y4C6B.2 (Amino acid transporter transmembrane domain-containing protein)
- camt-1 (Calmodulin-binding transcription activator homolog 1)
- glc-1 (Glutamate-gated chloride channel alpha)
- F11F1.1 (DUF148 domain-containing protein;SXP/RAL-2 family protein Ani s 5-like cation-binding domain-containing protein)
- F43C11.7 (RING-type domain-containing protein)
- sulp-5 (STAS domain-containing protein)
- gadr-2 (Leucine-rich repeat-containing protein)
- dhs-21 (L-xylulose reductase)
- sek-4 (mitogen-activated protein kinase kinase)
- pcrg-1 (Parkin coregulated gene protein homolog)
- hgo-1 (Homogentisate 1,2-dioxygenase)
- pmt-1 (Phosphoethanolamine N-methyltransferase 1)
- Y65B4BR.1 (Lipase_GDSL domain-containing protein)
- qdpr-1 (Dihydropteridine reductase)
- sta-2 (Signal transducer and activator of transcription b)
- ddx-17 (RNA helicase)
- cyp-33C4 (CYtochrome P450 family)
- srp-8 (Serpin domain-containing protein)
- slc-17.7 (Major facilitator superfamily (MFS) profile domain-containing protein)
- clec-52 (C-type lectin domain-containing protein)
- epg-4 (Ectopic P granules protein 4)
- srh-102 (Serpentine Receptor, class H)
- slc-9B.2 (Cation/H+ exchanger transmembrane domain-containing protein)
- pbo-4 (Na(+)/H(+) exchanger protein 7)
- Y43C5A.3 (FIP (Fungus-Induced Protein) Related)
- F49E12.10 (Fatty acid hydroxylase domain-containing protein)
- upb-1 (Beta-ureidopropionase)
- cpt-3 (Choline/carnitine acyltransferase domain-containing protein)
- prps-1 (ribose-phosphate diphosphokinase)
- aat-8 (Amino acid transporter)
- ncr-1 (NPC intracellular cholesterol transporter 1 homolog 1)
- cyp-33C8 (CYtochrome P450 family)
- aagr-1 (P-type domain-containing protein)
- asp-12 (Peptidase A1 domain-containing protein)
- pcm-1 (Protein-L-isoaspartate O-methyltransferase)
- acl-7 (Phospholipid/glycerol acyltransferase domain-containing protein)
- nhr-8 (Nuclear hormone receptor family member nhr-8)
- Y51B9A.9 (Protein kinase domain-containing protein)
- twk-5 (Potassium channel domain-containing protein)
- gba-1 (Putative glucosylceramidase 1)
- dpm-3 (putative dolichol-phosphate mannosyltransferase subunit 3)
- fshr-1 (G-protein coupled receptors family 1 profile domain-containing protein)
- gba-4 (Putative glucosylceramidase 4)
- R02F2.8 (Amino acid transporter transmembrane domain-containing protein)
- W02B12.1 (Lipase_GDSL domain-containing protein)
- akt-1 (Serine/threonine-protein kinase akt-1)
- Y73B6BL.37 (Lipase_GDSL domain-containing protein)
- K07E3.4 (formate--tetrahydrofolate ligase)
- pgp-11 (P-GlycoProtein related)
- math-38 (MATH domain-containing protein)
- asp-14 (Peptidase A1 domain-containing protein)
- R04F11.5 (Mitochondrial import inner membrane translocase subunit Tim29)
- pgp-4 (P-GlycoProtein related)
- Y70G10A.3 (Solute carrier organic anion transporter family member)
- sma-10 (Leucine-rich repeats and immunoglobulin-like domains protein sma-10)
- cln-3.3 (Battenin)
- F26A3.4 (Protein-tyrosine-phosphatase)
- srh-40 (Serpentine Receptor, class T)
- siah-1 (E3 ubiquitin-protein ligase siah-1)
- sms-1 (Phosphatidylcholine:ceramide cholinephosphotransferase 1)
- ubc-8 (UBC core domain-containing protein)
- sma-4 (Dwarfin sma-4;MH2 domain-containing protein)
- asp-5 (Peptidase A1 domain-containing protein)
- lfe-2 (Inositol-trisphosphate 3-kinase homolog)
- srh-48 (Serpentine Receptor, class H)
- cyp-33C11 (CYtochrome P450 family)
- mksr-1 (B9 domain-containing protein 1)
- nas-5 (Zinc metalloproteinase nas-5)
- fat-1 (Omega-3 fatty acid desaturase fat-1)
- snrp-40.1 (U5 small nuclear ribonucleoprotein 40 kDa protein)
- F35C8.5 (Cholesterol 25-hydroxylase-like protein)
- ubc-7 (putative ubiquitin-conjugating enzyme E2 7)
- rhi-1 (putative rho GDP-dissociation inhibitor)
- npr-28 (G-protein coupled receptors family 1 profile domain-containing protein)
- kin-9 (Protein kinase domain-containing protein)
- cyp-34A5 (CYtochrome P450 family)
- hacl-1 (2-hydroxyacyl-CoA lyase)
- F20G2.5 (CUB-like domain-containing protein)
- tap-1 (TGF-beta-activated kinase 1 and MAP3K7-binding protein 1)
- cyp-34A9 (CYtochrome P450 family)
- tat-4 (Phospholipid-transporting ATPase)
- imp-1 (IntraMembrane Protease (IMPAS) family)
- paqr-1 (Adiponectin receptor protein 1;Progestin and adipoQ receptor-like protein 1)
- fat-4 (Delta(5) fatty acid desaturase fat-4)
- cbs-1 (Cystathionine beta-synthase cbs-1)
- C35D6.4 (C3H1-type domain-containing protein)
- lrr-1 (PIF1/LRR1 pleckstrin homology domain-containing protein)
- twk-29 (Potassium channel domain-containing protein)
- clec-71 (C-type lectin domain-containing protein)
- asp-16 (Peptidase A1 domain-containing protein)
- sulp-8 (STAS domain-containing protein)
- nekl-2 (Serine/threonine-protein kinase nekl-2)
- ftn-1 (Ferritin)
- clec-7 (C-type LECtin)
- syx-2 (Putative syntaxin-2)
- cyp-33C7 (CYtochrome P450 family)
- gbh-2 (Trimethyllysine dioxygenase, mitochondrial)
- acl-12 (Putative 1-acyl-sn-glycerol-3-phosphate acyltransferase acl-12)
- cnnm-2 (Metal transporter cnnm-2)
- fat-6 (Delta(9)-fatty-acid desaturase fat-6)
- pbo-6 (Proton-gated ion channel subunit pbo-6)
- pah-1 (Phenylalanine-4-hydroxylase)
- C26C6.9 (GOLD domain-containing protein)
- K07C5.3 (PARP-type domain-containing protein)
